regulation of amacrine cell differentiation
Danio rerio, Gene Ontology annotations

Any process that modulates the frequency, rate or extent of amacrine cell differentiation.

Identifier: GO:1902869
Synonyms: regulation of amacrine neuron differentiation
Parent terms: is a regulation of neuron differentiation
Regulates: regulates amacrine cell differentiation
Child terms with annotated genes: positive regulation of amacrine cell differentiation (2)
Aspect: biological process
Evidence codes: IMP mutant phenotype

Genes annotated directly (2):
- vstm2lb (V-set and transmembrane domain containing 2 like b): acts upstream of or within, IMP PMID:35350973
- ccdc141 (coiled-coil domain containing 141): acts upstream of or within, IMP PMID:35350973

Further genes annotated to more specific terms (2):
- dlx2a (distal-less homeobox 2a)
- dlx1a (distal-less homeobox 1a)
